Gene list: negative regulation of axon extension involved in axon guidance (GO:0048843)
Species: Danio rerio
Database: FishEnrichr library GO Biological Process 2018
Set type: genes annotated to a Gene Ontology biological process

Genes (31):
- robo2 (roundabout, axon guidance receptor, homolog 2 (Drosophila))
- sema3aa (sema domain, immunoglobulin domain (Ig), short basic domain, secreted, (semaphorin) 3Aa)
- sema3ab (sema domain, immunoglobulin domain (Ig), short basic domain, secreted, (semaphorin) 3Ab)
- sema3b (sema domain, immunoglobulin domain (Ig), short basic domain, secreted, (semaphorin) 3B)
- sema3c (sema domain, immunoglobulin domain (Ig), short basic domain, secreted, (semaphorin) 3C)
- sema3d (sema domain, immunoglobulin domain (Ig), short basic domain, secreted, (semaphorin) 3D)
- sema3e (sema domain, immunoglobulin domain (Ig), short basic domain, secreted, (semaphorin) 3E)
- sema3fa (sema domain, immunoglobulin domain (Ig), short basic domain, secreted, (semaphorin) 3Fa)
- sema3fb (sema domain, immunoglobulin domain (Ig), short basic domain, secreted, (semaphorin) 3Fb)
- sema3g (semaphorin 3G)
- sema3ga (sema domain, immunoglobulin domain (Ig), short basic domain, secreted, (semaphorin) 3Ga)
- sema3gb (sema domain, immunoglobulin domain (Ig), short basic domain, secreted, (semaphorin) 3Gb)
- sema3h (sema domain, immunoglobulin domain (Ig), short basic domain, secreted, (semaphorin) 3H)
- sema4ab (sema domain, immunoglobulin domain (Ig), transmembrane domain (TM) and short cytoplasmic domain, (semaphorin) 4Ab)
- sema4ba (sema domain, immunoglobulin domain (Ig), transmembrane domain (TM) and short cytoplasmic domain, (semaphorin) 4Ba)
- sema4bb (sema domain, immunoglobulin domain (Ig), transmembrane domain (TM) and short cytoplasmic domain, (semaphorin) 4Bb)
- sema4c (sema domain, immunoglobulin domain (Ig), transmembrane domain (TM) and short cytoplasmic domain, (semaphorin) 4C)
- sema4d (sema domain, immunoglobulin domain (Ig), transmembrane domain (TM) and short cytoplasmic domain, (semaphorin) 4D)
- sema4e (semaphorin 4e)
- sema4ga (sema domain, immunoglobulin domain (Ig), transmembrane domain (TM) and short cytoplasmic domain, (semaphorin) 4Ga)
- sema4gb (sema domain, immunoglobulin domain (Ig), transmembrane domain (TM) and short cytoplasmic domain, (semaphorin) 4Gb)
- sema5a (sema domain, seven thrombospondin repeats (type 1 and type 1-like), transmembrane domain (TM) and short cytoplasmic domain, (semaphorin) 5A)
- sema5ba (sema domain, seven thrombospondin repeats (type 1 and type 1-like), transmembrane domain (TM) and short cytoplasmic domain, (semaphorin) 5Ba)
- sema5bb (sema domain, seven thrombospondin repeats (type 1 and type 1-like), transmembrane domain (TM) and short cytoplasmic domain, (semaphorin) 5Bb)
- sema6bb (sema domain, transmembrane domain (TM), and cytoplasmic domain, (semaphorin) 6Bb)
- sema6cb (semaphorin 6Cb)
- sema6d (semaphorin 6D)
- sema7a (semaphorin 7A (JohnMiltonHagen blood group))
- si:ch211-113g11
- si:ch211-129c21
- si:dkey-49n23
